microRNA set: Chromosome 7
Species: Mus musculus
Database: miEAA, miRBase Chromosomes mature

microRNAs (157):
mmu-miR-7062-3p, mmu-miR-12203-5p, mmu-miR-675-3p, mmu-miR-3104-3p, mmu-miR-7049-3p, mmu-miR-708-5p, mmu-miR-7234-3p, mmu-miR-3102-3p, mmu-miR-12203-3p, mmu-miR-9b-5p, mmu-miR-344-5p, mmu-miR-3100-3p, mmu-miR-3102-5p.2-5p, mmu-miR-1963, mmu-miR-708-3p, mmu-miR-294-5p, mmu-miR-6537-3p, mmu-miR-7050-5p, mmu-miR-1839-5p, mmu-miR-1964-5p, mmu-miR-3099-5p, mmu-miR-3102-5p, mmu-miR-7048-5p, mmu-miR-9-3p, mmu-miR-6537-5p,
mmu-miR-7686-3p, mmu-miR-330-5p, mmu-miR-7062-5p, mmu-miR-5620-5p, mmu-miR-294-3p, mmu-miR-7047-5p, mmu-miR-210-3p, mmu-miR-6394, mmu-miR-7051-3p, mmu-miR-344c-3p, mmu-miR-202-5p, mmu-miR-326-3p, mmu-miR-7668-5p, mmu-miR-343, mmu-miR-290b-5p, mmu-miR-7052-5p, mmu-miR-6416-5p, mmu-miR-9b-3p, mmu-miR-295-3p, mmu-miR-139-5p, mmu-miR-344f-3p, mmu-miR-7056-5p, mmu-miR-7052-3p, mmu-miR-344f-5p, mmu-miR-12202-5p,
mmu-miR-3103-5p, mmu-miR-7046-5p, mmu-miR-292b-5p, mmu-miR-7053-3p, mmu-miR-7057-3p, mmu-miR-7686-5p, mmu-miR-290a-3p, mmu-miR-3099-3p, mmu-miR-211-3p, mmu-miR-7061-5p, mmu-miR-344h-3p, mmu-miR-7a-2-3p, mmu-miR-7061-3p, mmu-miR-7059-5p, mmu-miR-5620-3p, mmu-miR-211-5p, mmu-miR-7056-3p, mmu-miR-202-3p, mmu-miR-675-5p, mmu-miR-483-3p, mmu-miR-344d-2-5p, mmu-miR-6416-3p, mmu-miR-290b-3p, mmu-miR-344c-5p, mmu-miR-292a-5p,
mmu-miR-291a-3p, mmu-miR-7054-5p, mmu-miR-344b-5p, mmu-miR-293-5p, mmu-miR-7057-5p, mmu-miR-7060-5p, mmu-miR-344h-5p, mmu-miR-3572-5p, mmu-miR-6401, mmu-miR-330-3p, mmu-miR-344e-3p, mmu-miR-7055-5p, mmu-miR-3102-3p.2-3p, mmu-miR-344d-1-5p, mmu-miR-3105-3p, mmu-miR-3104-5p, mmu-miR-7060-3p, mmu-miR-3105-5p, mmu-miR-7058-3p, mmu-miR-3103-3p, mmu-miR-12202-3p, mmu-miR-5121, mmu-miR-9769-5p, mmu-miR-3101-5p, mmu-miR-1962,
mmu-miR-291b-5p, mmu-miR-1191a, mmu-miR-293-3p, mmu-miR-344d-3p, mmu-miR-9769-3p, mmu-miR-7051-5p, mmu-miR-7055-3p, mmu-miR-297a-5p, mmu-miR-7063-3p, mmu-miR-7668-3p, mmu-miR-7053-5p, mmu-miR-3569-5p, mmu-miR-7058-5p, mmu-miR-139-3p, mmu-miR-344g-5p, mmu-miR-344e-5p, mmu-miR-9-5p, mmu-miR-7048-3p, mmu-miR-150-3p, mmu-miR-762, mmu-miR-344b-3p, mmu-miR-7050-3p, mmu-miR-7234-5p, mmu-miR-483-5p, mmu-miR-150-5p,
mmu-miR-290a-5p, mmu-miR-7064-3p, mmu-miR-7049-5p, mmu-miR-7063-5p, mmu-miR-295-5p, mmu-miR-7064-5p, mmu-miR-6238, mmu-miR-291b-3p, mmu-miR-3100-5p, mmu-miR-935, mmu-miR-210-5p, mmu-miR-344-3p, mmu-miR-1839-3p, mmu-miR-291a-5p, mmu-miR-292a-3p, mmu-miR-292b-3p, mmu-miR-344d-3-5p, mmu-miR-6389, mmu-miR-344i, mmu-miR-1964-3p, mmu-miR-7054-3p, mmu-miR-7059-3p, mmu-miR-7a-5p, mmu-miR-326-5p, mmu-miR-344g-3p,
mmu-miR-7047-3p, mmu-miR-3569-3p, mmu-miR-707, mmu-miR-7046-3p, mmu-miR-3572-3p, mmu-miR-3101-3p, mmu-miR-6404
